Thick eyebrow
Homo sapiens, Human Phenotype Ontology gene annotations

Increased density/number and/or increased diameter of eyebrow hairs.

Identifier: HP:0000574
Synonyms: Bushy eyebrows; Dense eyebrow; Heavy eyebrows; Hypertrichosis of the eyebrow; Prominent eyebrows; Thick eyebrows
Parent terms: is a Abnormal eyebrow morphology

Genes with this phenotype in their diseases (170):
- FREM1: BNAR syndrome (OMIM:608980, 1/2)
- FOXL2: Blepharophimosis-ptosis-epicanthus inversus syndrome plus (ORPHA:572333, occasional)
- LEMD3: 12q14 microdeletion syndrome (ORPHA:94063, occasional)
- NOTCH2: acroosteolysis dominant type (OMIM:102500, 9/9); Hajdu-Cheney syndrome (ORPHA:955, very frequent)
- HDAC8: Wilson-Turner syndrome (ORPHA:3459, very frequent); Cornelia de Lange syndrome (ORPHA:199, very frequent)
- PPP1R21: neurodevelopmental disorder with hypotonia, facial dysmorphism, and brain abnormalities (OMIM:619383, 2/3)
- KMT2A: Wiedemann-Steiner syndrome (ORPHA:319182, frequent); Wiedemann-Steiner syndrome (OMIM:605130, 11/12)
- BCAS3: Hengel-Maroofian-Schols syndrome (OMIM:619641, 10/15)
- ZSWIM6: neurodevelopmental disorder with movement abnormalities, abnormal gait, and autistic features (OMIM:617865, 2/7)
- CHD1: Intellectual disability-autism-speech apraxia-craniofacial dysmorphism syndrome (ORPHA:529965, frequent)
- ASCC3: intellectual developmental disorder, autosomal recessive 81 (OMIM:620700, 5/11)
- RNF125: Tenorio syndrome (OMIM:616260)
- WAC: DeSanto-Shinawi syndrome due to WAC point mutation (OMIM:616708); Facial dysmorphism-developmental delay-behavioral abnormalities syndrome due to WAC point mutation (ORPHA:466950, occasional)
- NRCAM: neurodevelopmental disorder with neuromuscular and skeletal abnormalities (OMIM:619833, 2/8)
- GTF3C3: neurodevelopmental disorder with dysmorphic facies, brain anomalies, and seizures (OMIM:621201, 3/12)
- ASXL3: Bainbridge-Ropers syndrome (OMIM:615485, 1/12)
- GNB2: neurodevelopmental disorder with hypotonia and dysmorphic facies (OMIM:619503, 2/13)
- EP300: Rubinstein-Taybi syndrome due to EP300 haploinsufficiency (OMIM:613684, 8/12); Rubinstein-Taybi syndrome due to CREBBP mutations (OMIM:180849)
- ACER3: alkaline ceramidase 3 deficiency (OMIM:617762, 2/2)
- IDUA: Hurler syndrome (ORPHA:93473, very frequent)
- JARID2: developmental delay with variable intellectual disability and dysmorphic facies (OMIM:620098, 1/16)
- SLC6A17: Progressive essential tremor-speech impairment-facial dysmorphism-intellectual disability-abnormal behavior syndrome (ORPHA:457212, occasional); intellectual developmental disorder, autosomal recessive 48 (OMIM:616269, 2/5)
- CDON: holoprosencephaly 11 (OMIM:614226)
- DENND5A: developmental and epileptic encephalopathy, 49 (OMIM:617281, 3/3)
- SETD1B: intellectual developmental disorder with seizures and language delay (OMIM:619000, 1/2)
- KCNK4: facial dysmorphism, hypertrichosis, epilepsy, intellectual/developmental delay, and gingival overgrowth syndrome (OMIM:618381, 3/3)
- FUCA1: fucosidosis (OMIM:230000)
- HMGA2: 12q14 microdeletion syndrome (ORPHA:94063, occasional)
- TAF6: Alazami-Yuan syndrome (OMIM:617126, 3/4)
- PAN2 (poly(A) specific ribonuclease subunit PAN2): developmental delay with variable cardiac and renal congenital anomalies and dysmorphic facies (OMIM:621384, 1/1)
- ABCC9: Cantú syndrome (ORPHA:1517, very frequent)
- MAGEL2: Schaaf-Yang syndrome (OMIM:615547)
- FBXO31: intellectual developmental disorder, autosomal recessive 45 (OMIM:615979, 1/5)
- DDB1: White-Kernohan syndrome (OMIM:619426, 2/8)
- BORCS8: neurodegeneration, infantile-onset, with optic atrophy and brain abnormalities (OMIM:620987, 3/5)
- MBD5: intellectual developmental disorder, autosomal dominant 1 (OMIM:156200)
- LAS1L (LAS1 like ribosome biogenesis factor): Wilson-Turner syndrome (ORPHA:3459, very frequent); Wilson-Turner syndrome (OMIM:309585, 14/14)
- PRKG2: acromesomelic dysplasia 4 (OMIM:619636, 1/1)
- CPLX1: developmental and epileptic encephalopathy, 63 (OMIM:617976, 1/3)
- BPTF: 17q24.2 microdeletion syndrome (ORPHA:529962, frequent)
- B3GAT3: Larsen-like syndrome, B3GAT3 type (OMIM:245600)
- SLC9A6: Christianson syndrome (OMIM:300243); Christianson syndrome (ORPHA:85278, very frequent)
- SLC25A24: Progeroid syndrome, Petty type (ORPHA:2963, very frequent)
- SPTBN1: developmental delay, impaired speech, and behavioral abnormalities (OMIM:619475, 1/29)
- GPRASP2: X-linked external auditory canal atresia-dilated internal auditory canal-facial dysmorphism syndrome (OMIM:301018, 3/4)
- WDR83OS: neurodevelopmental disorder with variable familial hypercholanemia (OMIM:621016, 3/12)
- CREBBP: Menke-Hennekam syndrome 1 (OMIM:618332, 5/24); Rubinstein-Taybi syndrome due to CREBBP mutations (OMIM:180849)
- PTBP1: STAD syndrome (OMIM:621495, 1/26)
- ANKRD11: KBG syndrome (OMIM:148050); KBG syndrome (ORPHA:2332, frequent)
- SMARCB1: intellectual disability, autosomal dominant 15 (OMIM:614608, 4/4); Coffin-Siris syndrome (ORPHA:1465, very frequent)
- TUBGCP2: pachygyria, microcephaly, developmental delay, and dysmorphic facies, with or without seizures (OMIM:618737, 2/5)
- PDCD6IP: microcephaly 29, primary, autosomal recessive (OMIM:620047, 2/2)
- SOX4: Coffin-Siris syndrome (ORPHA:1465, very frequent)
- GON4L: Li-Takada-Miyake syndrome (OMIM:621212, 2/3)
- GNS (glucosamine (N-acetyl)-6-sulfatase): mucopolysaccharidosis type 3D (OMIM:252940, 2/3)
- POLR1A: acrofacial dysostosis Cincinnati type (OMIM:616462, 1/1)
- RNU2-2: developmental and epileptic encephalopathy 119 (OMIM:621304, 1/7)
- SMARCA4: intellectual disability, autosomal dominant 16 (OMIM:614609, 9/12); Coffin-Siris syndrome (ORPHA:1465, very frequent)
- CHMP1A: pontocerebellar hypoplasia type 8 (OMIM:614961, 1/6)
- MGAT2: MGAT2-congenital disorder of glycosylation (OMIM:212066)
- PSMC1: neurodevelopmental disorder with poor growth, spastic tetraplegia, and hearing loss (OMIM:620071, 3/3)
- ZFX: intellectual developmental disorder, X-linked, syndromic 37 (OMIM:301118, 4/18)
- SIM1: 6q16 microdeletion syndrome (ORPHA:171829, occasional)
- SUMF1: Multiple sulfatase deficiency (ORPHA:585, frequent)
- KNL1: microcephaly 4, primary, autosomal recessive (OMIM:604321, 4/4)
- DEPDC5: developmental and epileptic encephalopathy 111 (OMIM:620504, 1/1)
- SMC3: Cornelia de Lange syndrome 3 (OMIM:610759, 11/16); Cornelia de Lange syndrome (ORPHA:199, very frequent)
- FHL1: Uruguay faciocardiomusculoskeletal syndrome (OMIM:300280, 2/3)
- NFIX: Marshall-Smith syndrome (OMIM:602535)
- DDX59: orofaciodigital syndrome V (OMIM:174300, 1/1)
- SHANK3: Phelan-McDermid syndrome (OMIM:606232, frequent)
- NOTCH3: autosomal recessive cerebral arteriopathy with subcortical infarcts and leukoencephalopathy 1 (OMIM:621295, 1/16)
- TBCK (TBC1 domain containing kinase): TBCK-related encephalopathy-severe hypotonia-craniofacial dysmorphism syndrome (ORPHA:488632, occasional)
- PAX3: Waardenburg syndrome type 1 (OMIM:193500); Waardenburg syndrome type 3 (ORPHA:896, very frequent); Waardenburg syndrome type 1 (ORPHA:894, very frequent)
- TFAP2B: Char syndrome (OMIM:169100)
- RAD21: Cornelia de Lange syndrome 4 (OMIM:614701, 3/5); Cornelia de Lange syndrome (ORPHA:199, very frequent); Trichorhinophalangeal syndrome type 2 (ORPHA:502, frequent)
- MN1: CEBALID syndrome (OMIM:618774, 3/3)
- H4C5: Tessadori-Van Haaften neurodevelopmental syndrome 3 (OMIM:619950, 1/17)
- MYCN: Megalencephaly-Polydactyly Syndrome (OMIM:620748, 1/1)
- SOX11: Coffin-Siris syndrome (ORPHA:1465, very frequent)
- SMC1A: Cornelia de Lange syndrome 2 (OMIM:300590); Cornelia de Lange syndrome (ORPHA:199, very frequent)
- PHF6: Borjeson-Forssman-Lehmann syndrome (ORPHA:127, frequent)
- FLNA: Melnick-Needles syndrome (OMIM:309350, 1/1)
- TMCO1: craniofacial dysmorphism, skeletal anomalies, and impaired intellectual development 1 (OMIM:213980, 11/11); Cerebrofaciothoracic dysplasia (ORPHA:1394, very frequent)
- GUSB: mucopolysaccharidosis type 7 (OMIM:253220, 13/25)
- DYM: Dyggve-Melchior-Clausen disease (OMIM:223800, 1/2)
- BCOR: microphthalmia, syndromic 2 (OMIM:300166)
- JKAMP: neurodevelopmental disorder with seizures and impaired intellectual and language development (OMIM:621533, 2/2)
- SEPHS1: Ververi-Brady syndrome 2 (OMIM:621325, 1/5)
- DPF2: Coffin-Siris syndrome (ORPHA:1465, very frequent); Coffin-Siris syndrome 7 (OMIM:618027, 3/7)
- TAF4: intellectual developmental disorder, autosomal dominant 73 (OMIM:620450, 1/1)
- SOX6: Tolchin-Le Caignec syndrome (OMIM:618971, 1/19)
- KCNN3: Zimmermann-Laband syndrome 3 (OMIM:618658, 1/3); Zimmermann-Laband syndrome (ORPHA:3473, occasional)
- SPECC1L: SPECC1L-related hypertelorism syndrome (ORPHA:1519, very frequent)
- VPS13B: Cohen syndrome (OMIM:216550, 2/2); Cohen syndrome (ORPHA:193, very frequent)
- CDH11: Teebi hypertelorism syndrome 2 (OMIM:619736, 17/19); Elsahy-Waters syndrome (OMIM:211380, 2/2)
- AUTS2: autism spectrum disorder due to AUTS2 deficiency (OMIM:615834, 1/2)
- OBSL1: 3M syndrome (ORPHA:2616, very frequent)
- IARS2: Cataract-growth hormone deficiency-sensory neuropathy-sensorineural hearing loss-skeletal dysplasia syndrome (ORPHA:436174, very frequent); cataract-growth hormone deficiency-sensory neuropathy-sensorineural hearing loss-skeletal dysplasia syndrome (OMIM:616007, 1/3)
- KMT2C (lysine methyltransferase 2C): Kleefstra syndrome 2 (OMIM:617768)
- SMARCC2: Coffin-Siris syndrome 8 (OMIM:618362, 6/15); Coffin-Siris syndrome (ORPHA:1465, very frequent)
- BICRA: Coffin-Siris syndrome 12 (OMIM:619325, 3/12)
- MAP3K7: frontometaphyseal dysplasia 2 (OMIM:617137)
- RPS23 (ribosomal protein S23): brachycephaly, trichomegaly, and developmental delay (OMIM:617412, 1/2)
- CHST3 (carbohydrate sulfotransferase 3): Larsen-like syndrome, B3GAT3 type (OMIM:245600)
- HECW2: neurodevelopmental disorder with hypotonia, seizures, and absent language (OMIM:617268)
- CTCF: CTCF-related neurodevelopmental disorder (OMIM:615502, 1/46); CTCF-related neurodevelopmental disorder (ORPHA:363611, frequent)
- SMARCE1: Coffin-Siris syndrome 5 (OMIM:616938); Coffin-Siris syndrome (ORPHA:1465, very frequent)
- CLCN3: neurodevelopmental disorder with hypotonia and brain abnormalities (OMIM:619512, 2/9)
- SATB1: KOHLSCHUTTER-TONZ SYNDROME-LIKE (OMIM:619229, 2/25)
- TRIO: intellectual developmental disorder, autosomal dominant 44, with microcephaly (OMIM:617061, 1/4)
- NIPBL: Cornelia de Lange syndrome 1 (OMIM:122470, 9/9); Cornelia de Lange syndrome (ORPHA:199, very frequent)
- KDM5C: intellectual developmental disorder, X-linked, syndromic, Claes-Jensen type (OMIM:300534, 1/6)
- RPS6KA3: Coffin-Lowry syndrome (OMIM:303600)
- NBAS: short stature-optic atrophy-Pelger-Huët anomaly syndrome (OMIM:614800, 24/34)
- NSUN2: intellectual developmental disorder, autosomal recessive 5 (OMIM:611091)
- EXT1: Trichorhinophalangeal syndrome type 2 (ORPHA:502, frequent)
- MAN2B1: alpha-mannosidosis (OMIM:248500)
- CHASERR (CHD2 adjacent suppressive regulatory RNA): neurodevelopmental disorder with dysmorphic facies, absent speech and ambulation, and brain abnormalities (OMIM:621012, 1/1)
- TASP1: Suleiman-El-Hattab syndrome (OMIM:618950, 4/4)
- RALGAPA1 (Ral GTPase activating protein catalytic subunit alpha 1): neurodevelopmental disorder with hypotonia, neonatal respiratory insufficiency, and thermodysregulation (OMIM:618797, 2/4)
- TRPS1: Trichorhinophalangeal syndrome type 2 (ORPHA:502, frequent)
- CACHD1: Davis-Wells syndrome (OMIM:621566, 2/6)
- RET: multiple endocrine neoplasia type 2B (OMIM:162300)
- FBXL4: mitochondrial DNA depletion syndrome 13 (OMIM:615471, 11/68)
- HIVEP2: intellectual developmental disorder, autosomal dominant 43 (OMIM:616977, 1/6)
- CDK13: congenital heart defects, dysmorphic facial features, and intellectual developmental disorder (OMIM:617360, 1/7)
- TAF1: X-linked intellectual disability-global development delay-facial dysmorphism-sacral caudal remnant syndrome (ORPHA:480907, occasional)
- ERLIN2: Recessive intellectual disability-motor dysfunction-multiple joint contractures syndrome (ORPHA:280384, occasional); Autosomal spastic paraplegia type 18 (ORPHA:209951, occasional)
- MAU2: Cornelia de Lange syndrome (ORPHA:199, very frequent); Cornelia de Lange syndrome 7 (OMIM:621570, 9/19)
- RHOBTB2: developmental and epileptic encephalopathy, 64 (OMIM:618004, 2/10)
- ARID1B: Coffin-Siris syndrome 1 (OMIM:135900); Coffin-Siris syndrome (ORPHA:1465, very frequent)
- PUF60 (poly(U) binding splicing factor 60): 8q24.3 microdeletion syndrome (ORPHA:508488, occasional)
- RUSC2: intellectual developmental disorder, autosomal recessive 61 (OMIM:617773, 1/3)
- RBM10: TARP syndrome (ORPHA:2886, occasional)
- CCDC8: 3M syndrome (ORPHA:2616, very frequent)
- KCNH1: Zimmermann-Laband syndrome (ORPHA:3473, occasional); Zimmermann-Laband syndrome 1 (OMIM:135500, 2/6); Temple-Baraitser syndrome (ORPHA:420561, frequent)
- PRR12: neuroocular syndrome 1 (OMIM:619539, 1/3)
- KCNJ8: Cantú syndrome (ORPHA:1517, very frequent)
- COL1A2: Cardiac-valvular Ehlers-Danlos syndrome (ORPHA:230851, occasional)
- IGF1R: growth delay due to insulin-like growth factor I resistance (OMIM:270450, 1/4)
- DOCK7: developmental and epileptic encephalopathy, 23 (OMIM:615859, 1/3); Early-onset epileptic encephalopathy-cortical blindness-intellectual disability-facial dysmorphism syndrome (ORPHA:411986, occasional)
- NAV3: neurodevelopmental disorder with poor or absent speech, dysmorphic facies, and behavioral abnormalities (OMIM:621182, 1/1)
- SMARCA2 (SWI/SNF related BAF chromatin remodeling complex subunit ATPase 2): blepharophimosis-impaired intellectual development syndrome (OMIM:619293, 1/14)
- AIFM1: spondyloepimetaphyseal dysplasia, Bieganski type (OMIM:300232)
- KIFBP: Goldberg-Shprintzen syndrome (OMIM:609460)
- SMAD4 (SMAD family member 4): Myhre syndrome (OMIM:139210)
- ARID2: Coffin-Siris syndrome 6 (OMIM:617808, 1/3); Coffin-Siris syndrome (ORPHA:1465, very frequent)
- DNMT3A: Tatton-Brown-Rahman syndrome (ORPHA:404443, occasional); Tatton-Brown-Rahman overgrowth syndrome (OMIM:615879)
- CNOT2: intellectual developmental disorder with nasal speech, dysmorphic facies, and variable skeletal anomalies (OMIM:618608, 2/3)
- PHIP: PHIP-related behavioral problems-intellectual disability-obesity-dysmorphic features syndrome (OMIM:617991)
- EBF3: hypotonia, ataxia, and delayed development syndrome (OMIM:617330, 2/8)
- ATP6V1B2: Zimmermann-Laband syndrome 2 (OMIM:616455, 1/2); Zimmermann-Laband syndrome (ORPHA:3473, occasional)
- TP63: EEC syndrome (ORPHA:1896, very frequent)
- SPEN: Radio-Tartaglia syndrome (OMIM:619312, 4/32)
- CUL7: 3M syndrome (ORPHA:2616, very frequent); 3M syndrome 1 (OMIM:273750)
- SMARCD1: Coffin-Siris syndrome (ORPHA:1465, very frequent)
- WNT4: Müllerian aplasia and hyperandrogenism (ORPHA:247768, occasional)
- PSMD12: 17q24.2 microdeletion syndrome (ORPHA:529962, frequent)
- SLC35A2: SLC35A2-congenital disorder of glycosylation (OMIM:300896, 3/3)
- FRMD4A: severe intellectual disability-corpus callosum agenesis-facial dysmorphism-cerebellar ataxia syndrome (OMIM:616819); Severe intellectual disability-corpus callosum agenesis-facial dysmorphism-cerebellar ataxia syndrome (ORPHA:466688, frequent)
- MEF2C: 5q14.3 microdeletion syndrome (ORPHA:228384, occasional)
- ARID1A: intellectual disability, autosomal dominant 14 (OMIM:614607, 3/4); Coffin-Siris syndrome (ORPHA:1465, very frequent)
- TBL1XR1: intellectual developmental disorder, autosomal dominant 41 (OMIM:616944, 1/1)
- UBR7: Li-Campeau syndrome (OMIM:619189, 1/7)
- AFF4: cognitive impairment - coarse facies - heart defects - obesity - pulmonary involvement - short stature - skeletal dysplasia syndrome (OMIM:616368, 3/3); Cognitive impairment-coarse facies-heart defects-obesity-pulmonary involvement-short stature-skeletal dysplasia syndrome (ORPHA:444077, occasional)
- CWF19L1: autosomal recessive spinocerebellar ataxia 17 (OMIM:616127, 1/1)
- MTHFS: neurodevelopmental disorder with microcephaly, epilepsy, and hypomyelination (OMIM:618367, 1/2)
- BRD4: Cornelia de Lange syndrome (ORPHA:199, very frequent)
- ABCA5: Gingival fibromatosis-hypertrichosis syndrome (ORPHA:2026, occasional)
